tinea barbae
Homo sapiens, Harmonizome dataset DISEASES Text-mining Gene-Disease Association Evidence Scores

A dermatophytosis that results_in fungal infection which effects horny layer of epidermis of the bearded areas located_in face or located_in neck, has_material_basis_in Trichophyton mentagrophytes or has_material_basis_in Trichophyton verrucosum, which also effects hair, and effects nail and has_symptom inflammatory kerion-like plaques, and results_in_formation_of noninflammatory superficial perifollicular pustules. (Human Disease Ontology, DOID_0050096)

Set type: disease
Association: gene-disease associations from automated text-mining of biomedical literature
Measurement: association by text-mining

Genes (1):
HLA-DMA
